# Pitt-Hopkins syndrome

Organism: Homo sapiens
Source: Orphanet rare diseases and associated genes

A rare multiple congenital anomalies syndrome characterized by the association of intellectual deficit, characteristic facial morphology and problems of abnormal and irregular breathing.

Associated genes (1):
- TCF4 (transcription factor 4): role in the phenotype, PMID:30450687 | disease-causing germline mutation(s) (loss of function), PMID:22934316

Identifier: ORPHA:2896
Parent terms: is a Multiple congenital anomalies/dysmorphic syndrome-intellectual disability; is a Monogenic disease with epilepsy; is a Genetic multiple congenital anomalies/dysmorphic syndrome-intellectual disability
